hypogonadotropic hypogonadism 16 with or without anosmia
Homo sapiens, Alliance of Genome Resources disease annotations

A hypogonadotropic hypogonadism that has material basis in mutation in the SEMA3A gene on chromosome 7, sometimes in association with mutations in other genes.

Identifier: DOID:0090080
Synonyms: HH16; SEMA3A-RELATED CONDITION
Parent terms: is a autosomal dominant disease; is a hypogonadotropic hypogonadism; is a Olfaction Disorders
Evidence codes: IAGP association of genotype and phenotype

Associated genes (1):
- SEMA3A (semaphorin 3A): implicated, IAGP
